Organism: Homo sapiens
Source: Enrichr library DepMap CRISPR GeneDependency CellLines 2023
Set type: genes whose CRISPR knockout reduces the fitness of a cancer cell line
Resource: https://depmap.org/

Genes (302):
ABHD15, ABI1, ABRAXAS1, ADCK2, AIFM1, ALX3, ANKRD35, ARF1, ARHGAP11A, ARHGAP29, ARMC5, ATP23, ATP2B4, ATP5ME, ATP5PO, AVP, BAP1, BCL9, BRMS1, C1QBP, CACNB3, CANT1, CD276, CDK5RAP3, CDK6,
CENPX, CEP290, CEP85, CEPT1, CIMAP2, CITED4, CKS2, CMIP, CNPY2, COA5, COG6, COMMD8, COQ2, COX10, COX5B, COXFA4, CPAMD8, CS, CSH2, CTBP2, CTDNEP1, CYB561D1, CYC1, DEFB129, DERL2,
DIDO1, DIPK1A, DNAJA1, DPM2, DPY30, DROSHA, DVL3, EGFR, EGLN1, EGR2, EIF5B, ENDOG, EPC1, EPM2AIP1, EPOP, ERBB2, ERBB3, ESYT1, EXOC7, EXT1, EXTL2, FAAP100, FAF2, FAM229A, FANCF,
FARS2, FERMT2, FOSL1, FOXO3, GAB1, GAB4, GAS1, GATA5, GATAD2A, GDF7, GGNBP2, GLRX3, GLRX5, GNAQ, GOLGA6D, GRHL2, GSTM3, GSTM4, H1-2, H2AC25, H2AC7, H3C11, HECTD1, HECTD3, HID1,
HOXD13, HSF5, HSP90AB1, HTRA2, IGLON5, ILK, INHBE, IQCC, ITGB1, JKAMP, JUNB, KCNC4, KCND3, KIF14, KIF2C, KLF16, KNTC1, KRAS, LACTB, LAMTOR4, LENG8, LIAS, LMNB1, LRP1, LST1,
LTB4R, MAFF, MANF, MARCKS, MBTD1, MED10, MEGF6, MIMS1, MIOS, MRPL11, MRPL12, MRPL13, MRPL14, MRPL16, MRPL17, MRPL18, MRPL19, MRPL28, MRPL46, MRPL50, MRPL58, MRPL9, MRPS2, MRPS25, MRPS26,
MRPS27, MRPS28, MRPS30, MT1X, MT2A, MTRF1L, NAA30, NACA2, NASP, NCKAP1, NCOA4, NDE1, NDUFA1, NDUFA13, NDUFA2, NDUFA5, NDUFA6, NDUFA8, NDUFAF3, NDUFAF4, NDUFAF7, NDUFB11, NDUFB5, NDUFB6, NDUFB8,
NDUFC1, NDUFS1, NDUFS2, NDUFS3, NDUFV2, NEMF, NFKBIE, NPB, NSUN5, NUP42, NUPR2, NUTM2A, OR4K1, OR5L2, OST4, OVGP1, PABIR1, PCED1B, PCSK9, PDCD6IP, PDCL, PDSS1, PDZK1, PKN2, PLA2G1B,
PLEKHM1, PPCS, PPME1, PRDM10, PRG4, PRKAR1A, PRORP, PRRC2A, PSMF1, PSTK, PTGER3, PTH2, PXN, PYURF, RAB6A, RAB7A, RANBP1, RBM10, RBM18, RBM23, RCC1L, RGPD4, RHOF, RILP, RMND5A,
RNF168, RPE65, RPL41, RPP25L, RRAGA, RRAGC, RSPH9, SAP130, SCG5, SCNM1, SDHAF2, SEC62, SEPHS2, SETD5, SHLD2, SINHCAF, SLC25A28, SLC39A10, SLC4A7, SMG8, SMIM3, SORT1, SOWAHC, SOX15, SOX9,
SSBP1, STRIP1, STX4, STXBP3, SYT5, TAF1D, TAMALIN, TBC1D10B, TBL1XR1, TBX3, TCERG1, TEAD3, TIGD3, TIMMDC1, TINAGL1, TIPARP, TLN1, TNS3, TOR2A, TOX4, TP63, TPRKB, TRIM43, TRMT10C, TROAP,
TSC22D2, TSFM, TWF1, UBA5, UBE2H, UBE2V1, UBE2Z, UBIAD1, UFM1, UNC50, UQCR11, UQCRB, UQCRQ, USP30, UXS1, VCPKMT, VOPP1, VPS4A, VPS54, WBP1L, WDR26, WDR83OS, WWTR1, XAGE3, ZFP36L1,
ZNF469, ZNF658

Set: SW 954
